multi-pass transmembrane protein insertion into ER membrane
Rattus norvegicus, Gene Ontology annotations

A process of protein insertion of multi-pass membrane proteins into the endoplasmic reticulum (ER) membrane. Insertion of multi-pass membrane proteins is mediated by the multi-pass translocon complex and takes place following membrane insertion of the first few transmembrane segments of proteins by the SEC61 complex to promote insertion of subsequent transmembrane regions.

Identifier: GO:0160063
Parent terms: is a protein insertion into ER membrane
Aspect: biological process
Evidence codes: IBA biological aspect of ancestor; IEA electronic annotation; ISO sequence orthology; ISS sequence or structural similarity

Genes annotated directly (6):
- Ccdc47 (coiled-coil domain containing 47): involved in, ISS; IBA; IEA; ISO
- Ncln (nicalin): involved in, ISS; IEA; ISO
- Nomo1 (nodal modulator 1): involved in, IEA; ISO
- Rab5if (RAB5 interacting factor): involved in, IEA; ISO
- Tmco1 (transmembrane and coiled-coil domains 1): involved in, ISS; IEA; ISO
- Tmem147 (transmembrane protein 147): involved in, ISS; ISO
